IgG immunoglobulin complex
Homo sapiens, Gene Ontology annotations

A protein complex composed of two identical immunoglobulin heavy chains of an IgG isotype and two identical immunoglobulin light chains, held together by disulfide bonds. An IgG immunoglobulin complex may be embedded in the plasma membrane or present in the extracellular space, in mucosal areas or other tissues, or circulating in the blood or lymph.

Identifier: GO:0071735
Parent terms: is a immunoglobulin complex
Aspect: cellular component
Evidence codes: IBA biological aspect of ancestor; IPI physical interaction; NAS non-traceable author statement

Genes annotated directly (13):
- IGHG1 (immunoglobulin heavy constant gamma 1 (G1m marker)): part of, IPI PMID:11498595; NAS PMID:20176268; IPI PMID:22839360
- IGLC1 (immunoglobulin lambda constant 1): part of, NAS PMID:20176268; IBA
- IGLC3 (immunoglobulin lambda constant 3 (Kern-Oz+ marker)): part of, NAS PMID:20176268; IBA
- IGHG4 (immunoglobulin heavy constant gamma 4 (G4m marker)): part of, NAS PMID:20176268
- IGHG2 (immunoglobulin heavy constant gamma 2 (G2m marker)): part of, NAS PMID:20176268
- IGHA1 (immunoglobulin heavy constant alpha 1): part of, NAS PMID:20176268
- IGHG3 (immunoglobulin heavy constant gamma 3 (G3m marker)): part of, NAS PMID:20176268
- IGLC6 (immunoglobulin lambda constant 6): part of, NAS PMID:20176268; IBA
- IGLC2 (immunoglobulin lambda constant 2): part of, IBA
- IGLL1 (immunoglobulin lambda like polypeptide 1): part of, IBA
- IGKC (immunoglobulin kappa constant): part of, IPI PMID:11498595; NAS PMID:20176268; IBA
- IGLC7 (immunoglobulin lambda constant 7): part of, NAS PMID:20176268; IBA
- IGLL5 (immunoglobulin lambda like polypeptide 5): part of, IBA
